Organism: Homo sapiens
Source: miEAA, NPInter mature

microRNAs (8):
hsa-miR-106a-3p, hsa-miR-106b-3p, hsa-miR-20b-3p, hsa-miR-302b-3p, hsa-miR-519d-3p, hsa-miR-526b-3p, hsa-miR-532-3p, hsa-miR-93-3p

microRNA set: NONHSAG050293
